Organism: Candida albicans SC5314
Source: Gene Ontology annotations
Aspect: molecular function
Evidence codes: IBA biological aspect of ancestor

Genes annotated directly (1):
- CAALFM_C111600WA (uncharacterized protein): enables, IBA

GO term: COPII receptor activity
Binding specifically to a substance (cargo) to deliver it to a COPII transport vesicle. Cargo receptors span a membrane (either the plasma membrane or a vesicle membrane), binding simultaneously to cargo molecules and coat adaptors, to efficiently recruit soluble proteins to nascent vesicles.
Identifier: GO:0097020
Parent terms: is a cargo receptor activity
